Gene set: Absent eyelashes
Species: Homo sapiens
Database: Enrichr library DisGeNET
Set type: genes associated with a disease
Resource: https://www.disgenet.org

Genes (20):
LMNA, KRT85, POLR1C, HR, RIPK4, RECQL4, MBTPS2, TP63, SOX18, PHGDH, PKP1, GJB2, TCOF1, BRAF, GRIP1, POLR1D, ZMPSTE24, FREM2, TWIST2, FRAS1
